Multi-Centric Castleman'S Disease
Homo sapiens, Harmonizome dataset DisGeNET Gene-Disease Associations

Link: https://www.disgenet.org/browser/0/1/0/C1334815
Set type: disease
Association: gene-disease associations curated from genetic association studies
Measurement: genetic association by data aggregation from genome-wide association and other genetic association studies

Genes (28):
- AKT1 (AKT serine/threonine kinase 1)
- CD274 (CD274 molecule)
- CD38 (CD38 molecule)
- CRP (C-reactive protein)
- EBP (EBP cholestenol delta-isomerase)
- EPHA7 (EPH receptor A7)
- HAMP (hepcidin antimicrobial peptide)
- IL1A (interleukin 1 alpha)
- IL1B (interleukin 1 beta)
- IL6 (interleukin 6)
- IL6R (interleukin 6 receptor)
- ITGB3 (integrin subunit beta 3)
- KRT20 (keratin 20)
- MLYCD (malonyl-CoA decarboxylase)
- MS4A1 (membrane spanning 4-domains A1)
- MUC1 (mucin 1, cell surface associated)
- MYOM2 (myomesin 2)
- MZB1 (marginal zone B and B1 cell specific protein)
- NCAM1 (neural cell adhesion molecule 1)
- PIK3CA (phosphatidylinositol-4,5-bisphosphate 3-kinase catalytic subunit alpha)
- PIK3CB (phosphatidylinositol-4,5-bisphosphate 3-kinase catalytic subunit beta)
- PIK3CD (phosphatidylinositol-4,5-bisphosphate 3-kinase catalytic subunit delta)
- PIK3CG (phosphatidylinositol-4,5-bisphosphate 3-kinase catalytic subunit gamma)
- TGFBR2 (transforming growth factor beta receptor 2)
- TLR4 (toll like receptor 4)
- USP7 (ubiquitin specific peptidase 7)
- VEGFA (vascular endothelial growth factor A)
- XBP1 (X-box binding protein 1)
